Organism: Homo sapiens
Source: MSigDB 2026.2.Hs, GO biological process

Members (50):
- CHRNA10 (cholinergic receptor nicotinic alpha 10 subunit)
- TTN (titin)
- PKD2L1 (polycystin 2 like 1, transient receptor potential cation channel)
- PIEZO2 (piezo type mechanosensitive ion channel component 2)
- ADGRV1 (adhesion G protein-coupled receptor V1)
- PTPRQ (protein tyrosine phosphatase receptor type Q)
- NTRK1 (neurotrophic receptor tyrosine kinase 1)
- PIEZO1 (piezo type mechanosensitive ion channel component 1 (Er blood group))
- KCNQ1 (potassium voltage-gated channel subfamily Q member 1)
- SCN10A (sodium voltage-gated channel alpha subunit 10)
- PTK2 (protein tyrosine kinase 2)
- HPN (hepsin)
- KCNK4 (potassium two pore domain channel subfamily K member 4)
- LHFPL5 (LHFPL tetraspan subfamily member 5)
- PKD1L2 (polycystin 1 like 2 (gene/pseudogene))
- TMEM87A (transmembrane protein 87A)
- CDH2 (cadherin 2)
- PKD2L2 (polycystin 2 like 2, transient receptor potential cation channel)
- CSRP3 (cysteine and glycine rich protein 3)
- PDZD7 (PDZ domain containing 7)
- KIT (KIT proto-oncogene, receptor tyrosine kinase)
- REST (RE1 silencing transcription factor)
- ITGA2 (integrin subunit alpha 2)
- KCNA1 (potassium voltage-gated channel subfamily A member 1)
- TCAP (titin-cap)
- PKD1L1 (polycystin 1 like 1, transient receptor potential channel interacting)
- WHRN (whirlin)
- SCN1A (sodium voltage-gated channel alpha subunit 1)
- SCN9A (sodium voltage-gated channel alpha subunit 9)
- KCNK2 (potassium two pore domain channel subfamily K member 2)
- TMC2 (transmembrane channel like 2)
- TNF (tumor necrosis factor)
- COL11A1 (collagen type XI alpha 1 chain)
- PKDREJ (polycystin family receptor for egg jelly)
- PKD2 (polycystin 2, transient receptor potential cation channel)
- PECAM1 (platelet and endothelial cell adhesion molecule 1)
- CAV3 (caveolin 3)
- HTR2A (5-hydroxytryptamine receptor 2A)
- JUP (junction plakoglobin)
- ANO3 (anoctamin 3)
- TMC1 (transmembrane channel like 1)
- TMEM120A (transmembrane protein 120A)
- BACE1 (beta-secretase 1)
- CXCL12 (C-X-C motif chemokine ligand 12)
- PKD1 (polycystin 1, transient receptor potential channel interacting)
- SCN11A (sodium voltage-gated channel alpha subunit 11)
- TRPA1 (transient receptor potential cation channel subfamily A member 1)
- MKKS (MKKS centrosomal shuttling protein)
- PKD1L3 (polycystin 1 like 3, transient receptor potential channel interacting)
- CTNNB1 (catenin beta 1)

Gene set: GOBP_DETECTION_OF_MECHANICAL_STIMULUS
detection of mechanical stimulus
Exact source: GO:0050982
